Organism: Homo sapiens
Source: Orphanet rare diseases and associated genes

Associated genes (2):
- TGFBR1 (transforming growth factor beta receptor 1): disease-causing germline mutation(s), PMID:16799921 PMID:18781618
- TGFBR2 (transforming growth factor beta receptor 2): disease-causing germline mutation(s)

Disease: Marfan syndrome type 2
Identifier: ORPHA:284973
Parent terms: is a Marfan syndrome
